BSDC1 (Homo sapiens): relations recorded in MSigDB transcription factor motif sets

BSDC1 has its expression controlled by ATF3; HNF4A; PITX2.